otosclerosis
Caenorhabditis elegans, Alliance of Genome Resources disease annotations

An otitis interna characterized by isolated endochondral bone sclerosis of the labyrinthine capsule.

Identifier: DOID:12185
Synonyms: otoscleroses; otospongioses; otospongiosis; OTS
Parent terms: is a autosomal dominant disease; is a inner ear disease
Evidence codes: IEA electronic annotation

Associated genes (7):
- nhr-48 (Nuclear hormone receptor family member nhr-48;Nuclear receptor domain-containing protein): implicated via orthology, IEA based on VDR (Hsa)
- srp-2 (Serpin domain-containing protein): implicated via orthology, IEA based on AGT (Hsa)
- srp-6 (Serpin domain-containing protein): implicated via orthology, IEA based on AGT (Hsa)
- daf-12 (Nuclear hormone receptor HR3;Nuclear hormone receptor family member daf-12): implicated via orthology, IEA based on VDR (Hsa)
- dbl-1 (Protein dbl-1): implicated via orthology, IEA based on BMP4 (Hsa); IEA based on BMP2 (Hsa), BMP4 (Hsa)
- srp-7 (Serpin domain-containing protein): implicated via orthology, IEA based on AGT (Hsa)
- srp-8 (Serpin domain-containing protein): implicated via orthology, IEA based on AGT (Hsa)
